Organism: Mus musculus
Source: miEAA, GO Annotations indirect mature

microRNAs (36):
mmu-miR-10a-5p, mmu-miR-10b-5p, mmu-miR-1193-3p, mmu-miR-124-3p, mmu-miR-128-3p, mmu-miR-129-5p, mmu-miR-149-5p, mmu-miR-17-5p, mmu-miR-181a-5p, mmu-miR-1897-5p, mmu-miR-21a-5p, mmu-miR-22-3p, mmu-miR-223-3p, mmu-miR-27a-5p, mmu-miR-29c-3p, mmu-miR-3064-3p, mmu-miR-30a-5p, mmu-miR-30b-5p, mmu-miR-30c-5p, mmu-miR-30d-5p, mmu-miR-30e-5p, mmu-miR-331-3p, mmu-miR-335-3p, mmu-miR-3474, mmu-miR-34a-5p,
mmu-miR-34b-5p, mmu-miR-362-5p, mmu-miR-384-5p, mmu-miR-425-5p, mmu-miR-467b-5p, mmu-miR-467e-5p, mmu-miR-467h, mmu-miR-5101, mmu-miR-664-3p, mmu-miR-692, mmu-miR-758-3p

microRNA set: negative regulation of cell growth involved in cardiac muscle cell development (GO:0061052)
